Organism: Mus musculus
Source: Enrichr library MGI Mammalian Phenotype 2017
Set type: genes associated with a phenotype

Genes (29):
Abcg1 Acadvl Agpat2 Cdkn1c Cebpa Cebpb Cebpd Cidec Cspg4 Edn2 Fabp3 Gnas Gpr68 Hadhb Kdm3a Lipa Lpin1 Lrp6 Opa3 Plin1 Pou3f2 Pparg Ppargc1a Ppargc1b Ripk1
Sc5d Sim1 Taf7l Tk2

Gene list: MP:0002971 abnormal brown adipose tissue morphology
